dandy-walker malformation
Homo sapiens, Harmonizome dataset HPO Gene-Disease Associations

A congenital brain malformation typically characterized by incomplete formation of the cerebellar vermis, dilation of the fourth ventricle, and enlargement of the posterior fossa. In layman's terms, Dandy Walker malformation is a cyst in the cerebellum (typically symmetrical) that is involved with the fourth ventricle. This may interfere with the ability to drain cerebrospinal fluid from the brain, resulting in hydrocephalus. Dandy Walker cysts are formed during early embryonic development, while the brain forms. The cyst in the cerebellum typically has several blood vessels running through it connecting to the brain, thereby prohibiting surgical removal. (Human Phenotype Ontology, HP_0001305)

Link: http://compbio.charite.de/hpoweb/showterm?id=HP:0001305
Set type: phenotype
Association: gene-phenotype associations by mapping disease genes to disease phenotypes
Measurement: association by data aggregation

Genes (72):
PSAT1 BUB1 SMARCE1 TMEM237 NPHP3 NRAS ATP6V0A2 KIF7 OFD1 NSD1 WDPCP CC2D2A ARID1A B9D2 CHD7 DHCR7 LARGE1 POMGNT1 FLVCR2 POMT2 BUB3 KRAS PHGDH EVC CDKN1C
PIEZO2 EBP DOK7 FKTN PLG FTO B9D1 HYLS1 SMARCA4 ARID1B BUB1B FKRP RPGRIP1L POMK CRPPA TBC1D24 ASXL1 B4GALT1 MKS1 CEP57 AP1S2 RXYLT1 H19 GPC4 CCDC22
RAPSN TMEM216 GPC3 SMARCB1 GLI3 TCTN2 SOX11 COL4A1 KCNQ1OT1 TMEM231 EVC2 HRAS SEMA3E RPGRIP1 TMEM67 CEP290 POMT1 B3GALNT2 TMEM138 WASHC5 POMGNT2 B3GNT1
